tRNA (guanine) methyltransferase activity (GO:0016423)
Homo sapiens, miEAA, GO Annotations indirect mature

microRNAs (26):
- hsa-miR-124-3p
- hsa-miR-125b-5p
- hsa-miR-130a-5p
- hsa-miR-2355-5p
- hsa-miR-23a-3p
- hsa-miR-23b-3p
- hsa-miR-23c
- hsa-miR-29c-3p
- hsa-miR-3119
- hsa-miR-3185
- hsa-miR-377-5p
- hsa-miR-3924
- hsa-miR-4438
- hsa-miR-4445-3p
- hsa-miR-4470
- hsa-miR-548al
- hsa-miR-5584-5p
- hsa-miR-6086
- hsa-miR-615-3p
- hsa-miR-627-3p
- hsa-miR-655-5p
- hsa-miR-6750-5p
- hsa-miR-6822-5p
- hsa-miR-7151-3p
- hsa-miR-93-3p
- hsa-miR-9500
